# rod bipolar cell terminal bouton

Organism: Mus musculus
Source: Gene Ontology annotations
Aspect: cellular component
Evidence codes: ISO sequence orthology

A specialized region of the axon terminus portion of a rod bipolar axon. A rod bipolar cell is a neuron found in the retina and having connections with rod photoreceptor cells and neurons in the inner plexiform layer.

Genes annotated directly (1):
- Rapgef3 (Rap guanine nucleotide exchange factor (GEF) 3): located in, ISO

Identifier: GO:1990795
Parent terms: is a terminal bouton
